# organ growth

Organism: Arabidopsis thaliana
Source: Gene Ontology annotations
Aspect: biological process
Evidence codes: IGI genetic interaction; IMP mutant phenotype

The increase in size or mass of an organ. Organs are commonly observed as visibly distinct structures, but may also exist as loosely associated clusters of cells that function together as to perform a specific function.

Genes annotated directly (12):
- MOB1-like (Mob1/phocein family protein): involved in, IMP PMID:24201137
- ABO1 (IKI3 family protein): acts upstream of or within, IMP PMID:15894610
- TET5 (tetraspanin5): acts upstream of or within, IGI with TET6 PMID:26417009
- TET6 (tetraspanin6): acts upstream of or within, IGI with TET6 PMID:26417009; IGI with TET5 PMID:26417009
- CYP78A5 (cytochrome P450, family 78, subfamily A, polypeptide 5): acts upstream of or within, IMP PMID:18061566
- ARL (ARGOS-like protein): acts upstream of or within, IMP PMID:16824178
- ELO3 (radical SAM domain-containing protein / GCN5-related N-acetyltransferase (GNAT) family protein): acts upstream of or within, IMP PMID:15894610
- MRB1 (transmembrane protein, putative (DUF3537)): acts upstream of or within, IMP PMID:19200151
- ELO1 (Paxneb protein-like protein): acts upstream of or within, IMP PMID:15894610
- PUX1 (plant UBX domain-containing protein 1): acts upstream of or within, IMP PMID:15498773
- AT1G22270 (Trm112p-like protein): acts upstream of or within, IMP PMID:19929876
- AIL6 (AINTEGUMENTA-like 6): acts upstream of or within, IMP PMID:19542297

Identifier: GO:0035265
Parent terms: is a multicellular organismal process; is a developmental growth
